Gene list: MAP3K7
Species: Homo sapiens
Database: Harmonizome dataset NURSA Protein-Protein Interactions
Description: mitogen-activated protein kinase kinase kinase 7. The protein encoded by this gene is a member of the serine/threonine protein kinase family. This kinase mediates the signaling transduction induced by TGF beta and morphogenetic protein (BMP), and controls a variety of cell functions including transcription regulation and apoptosis. In response to IL-1, this protein forms a kinase complex including TRAF6, MAP3K7P1/TAB1 and MAP3K7P2/TAB2; this complex is required for the activation of nuclear factor kappa B. This kinase can also activate MAPK8/JNK, MAP2K4/MKK4, and thus plays a role in the cell response to environmental stresses. Four alternatively spliced transcript variants encoding distinct isoforms have been reported. [provided by RefSeq, Jul 2008] (NCBI Entrez Gene Database, 6885)
Link: http://www.ncbi.nlm.nih.gov/gene/6885
Set type: interacting protein
Association: protein-protein associations by co-occurrence of proteins in complexes recovered using IP-MS
Measurement: protein complex by immuno-precipitation followed by mass spectrometry

Genes (1):
- TAB1 (TGF-beta activated kinase 1 (MAP3K7) binding protein 1)
